# Atg1/ULK1 kinase complex

Organism: Arabidopsis thaliana
Source: Gene Ontology annotations
Aspect: cellular component
Evidence codes: IBA biological aspect of ancestor; IEA electronic annotation

A protein complex consisting of Atg1 (or Atg1 homologs e.g. ULK1, ULK2 in mammals) and Atg13 along with other proteins that regulate its function (e.g. Atg17 in yeast or RB1CC1(FIP200) in mammals). This complex has serine/threonine protein kinase activity and is involved in autophagosome formation.

Genes annotated directly (4):
- AT3G18770 (Autophagy-related protein 13): part of, IEA; IBA
- AT4G30790 (autophagy-like protein): part of, IBA
- AT5G66930 (meiotically up-regulated protein): part of, IBA
- ATG13 (Autophagy-related protein 13): part of, IEA; IBA

Identifier: GO:1990316
Synonyms: ATG1 kinase complex; ATG1-ATG13 complex; ATG1/ULK1 signaling complex; Atg1p signalling complex; autophagy-initiation complex; ULK complex
Parent terms: is a serine/threonine protein kinase complex; part of cytoplasm
